rno-miR-541-5p
Rattus norvegicus, miRDB v6.0

Method: targets predicted by MirTarget, scored from 50 to 100; a score above 80 is most likely real

Predicted targets, score 80 to 90 (13):
- Pxdn (peroxidasin)
- Trhr (thyrotropin releasing hormone receptor)
- Adam7 (ADAM metallopeptidase domain 7)
- Hccs (holocytochrome c synthase)
- Tnfrsf8 (TNF receptor superfamily member 8)
- Pex1 (peroxisomal biogenesis factor 1)
- Pcbp2 (poly(rC) binding protein 2)
- Fnip2 (folliculin interacting protein 2)
- C9h6orf141 (similar to human chromosome 6 open reading frame 141)
- Hoxd10 (homeo box D10)
- Usp15 (ubiquitin specific peptidase 15)
- Giot1 (gonadotropin inducible ovarian transcription factor 1)
- St13 (ST13, Hsp70 interacting protein)

Predicted targets, score 90 to 100 (4):
Dok7, Ptgfr, Stk3, Zfp292
